Organism: Homo sapiens
Source: Harmonizome dataset GlyGen Glycosylated Proteins
Set type: glycan
Association: protein-ligand (chemical) associations curated from protein association studies
Measurement: association by literature curation

Genes (87):
- A2M (alpha-2-macroglobulin)
- ACE2 (angiotensin converting enzyme 2)
- ADAMTS12 (ADAM metallopeptidase with thrombospondin type 1 motif 12)
- ALCAM (activated leukocyte cell adhesion molecule)
- APOD (apolipoprotein D)
- ARSD (arylsulfatase D)
- ASAH1 (N-acylsphingosine amidohydrolase 1)
- ASPH (aspartate beta-hydroxylase)
- ASPN (asporin)
- AZGP1 (alpha-2-glycoprotein 1, zinc-binding)
- BGN (biglycan)
- CALU (calumenin)
- CD36 (CD36 molecule (CD36 blood group))
- CD47 (CD47 molecule)
- CD63 (CD63 molecule)
- CILP (cartilage intermediate layer protein)
- CLU (clusterin)
- COL12A1 (collagen type XII alpha 1 chain)
- COL14A1 (collagen type XIV alpha 1 chain)
- COL5A3 (collagen type V alpha 3 chain)
- COL6A1 (collagen type VI alpha 1 chain)
- COL6A3 (collagen type VI alpha 3 chain)
- CP (ceruloplasmin)
- CPVL (carboxypeptidase vitellogenic like)
- CTSC (cathepsin C)
- CTSD (cathepsin D)
- CYBB (cytochrome b-245 beta chain)
- DCN (decorin)
- DSC2 (desmocollin 2)
- ECM2 (extracellular matrix protein 2)
- ENPP1 (ectonucleotide pyrophosphatase/phosphodiesterase 1)
- F3 (coagulation factor III, tissue factor)
- F8 (coagulation factor VIII)
- FBN1 (fibrillin 1)
- FN1 (fibronectin 1)
- GLB1 (galactosidase beta 1)
- GNS (glucosamine (N-acetyl)-6-sulfatase)
- HSP90AA1 (heat shock protein 90 alpha family class A member 1)
- HSP90AB1 (heat shock protein 90 alpha family class B member 1)
- HSP90AB3P (heat shock protein 90 alpha family class B member 3, pseudogene)
- HSPG2 (heparan sulfate proteoglycan 2)
- IGHA2 (immunoglobulin heavy constant alpha 2 (A2m marker))
- IGHM (immunoglobulin heavy constant mu)
- KLK1 (kallikrein 1)
- LAMA4 (laminin subunit alpha 4)
- LAMB1 (laminin subunit beta 1)
- LAMC1 (laminin subunit gamma 1)
- LAMP1 (lysosome associated membrane protein 1)
- LAMP2 (lysosome associated membrane protein 2)
- LGALS3BP (galectin 3 binding protein)
- LRP1 (LDL receptor related protein 1)
- LTBP2 (latent transforming growth factor beta binding protein 2)
- LTF (lactotransferrin)
- LUM (lumican)
- MFAP4 (microfibril associated protein 4)
- MFAP5 (microfibril associated protein 5)
- MFGE8 (milk fat globule EGF and factor V/VIII domain containing)
- MPZL1 (myelin protein zero like 1)
- MPZL2 (myelin protein zero like 2)
- MSLN (mesothelin)
- MXRA5 (matrix remodeling associated 5)
- NAGA (alpha-N-acetylgalactosaminidase)
- NCAN (neurocan)
- PDIA2 (protein disulfide isomerase family A member 2)
- PIGR (polymeric immunoglobulin receptor)
- PIP (prolactin induced protein)
- PLTP (phospholipid transfer protein)
- PODXL (podocalyxin like)
- POSTN (periostin)
- PPT1 (palmitoyl-protein thioesterase 1)
- PSAP (prosaposin)
- PTGDS (prostaglandin D2 synthase)
- PTGFRN (prostaglandin F2 receptor inhibitor)
- SERPINA1 (serpin family A member 1)
- SFRP4 (secreted frizzled related protein 4)
- SLC3A2 (solute carrier family 3 member 2)
- SLC44A2 (solute carrier family 44 member 2 (CTL2 blood group))
- SMPDL3A (sphingomyelin phosphodiesterase acid like 3A)
- ST3GAL6 (ST3 beta-galactoside alpha-2,3-sialyltransferase 6)
- SYPL1 (synaptophysin like 1)
- TENM2 (teneurin transmembrane protein 2)
- THBS1 (thrombospondin 1)
- THBS2 (thrombospondin 2)
- TM9SF3 (transmembrane 9 superfamily member 3)
- VCAN (versican)
- VTN (vitronectin)
- YTHDF3 (YTH N6-methyladenosine RNA binding protein F3)

Set: G51640FO
Link: https://glygen.org/glycan/G51640FO
